# mitotic spindle disassembly

Organism: Homo sapiens
Source: Gene Ontology annotations
Aspect: biological process
Evidence codes: IBA biological aspect of ancestor; IMP mutant phenotype

The controlled breakdown of the spindle during a mitotic cell cycle.

Genes annotated directly (3):
- AFG2B (AAA ATPase AFG2B): involved in, IBA
- SPAST (spastin): involved in, IMP PMID:26040712
- VCP (valosin containing protein): involved in, IBA

Identifier: GO:0051228
Synonyms: mitotic spindle breakdown; mitotic spindle catabolism; mitotic spindle degradation; spindle breakdown during mitosis; spindle degradation during mitosis; spindle disassembly during mitosis
Parent terms: is a mitotic spindle organization; is a spindle disassembly
